MP_DECREASED_T_HELPER_CELL_NUMBER
Mus musculus, MSigDB 2026.2.Mm, Mammalian Phenotype Ontology

reduction in the number of an effector T cell that provides help in the form of secreted cytokines to other immune cells

Exact source: MP:0013764

Members (35):
- Abcg5 (ATP binding cassette subfamily G member 5)
- Arid5a (AT-rich interaction domain 5A)
- Batf (basic leucine zipper transcription factor, ATF-like)
- Bcl6 (B cell leukemia/lymphoma 6)
- Cd274 (CD274 antigen)
- Cd38 (CD38 antigen)
- Cd5 (CD5 antigen)
- Chi3l1 (chitinase 3 like 1)
- Cog6 (component of oligomeric golgi complex 6)
- Dph6 (diphthamine biosynthesis 6)
- Ebi3 (Epstein-Barr virus induced gene 3)
- Gda (guanine deaminase)
- Gmds (GDP-mannose 4, 6-dehydratase)
- Hbs1l (Hbs1-like (S. cerevisiae))
- Il13 (interleukin 13)
- Il25 (interleukin 25)
- Il4ra (interleukin 4 receptor, alpha)
- Itfg2 (integrin alpha FG-GAP repeat containing 2)
- Krtap8-1 (keratin associated protein 8-1)
- Marchf6 (membrane associated ring-CH-type finger 6)
- Mir155 (microRNA 155)
- Nfatc2ip (nuclear factor of activated T cells, cytoplasmic, calcineurin dependent 2 interacting protein)
- Nkg7 (natural killer cell group 7 sequence)
- Ppp3cb (protein phosphatase 3, catalytic subunit, beta isoform)
- Siglech (sialic acid binding Ig-like lectin H)
- Sik3 (SIK family kinase 3)
- Slc1a5 (solute carrier family 1 (neutral amino acid transporter), member 5)
- Sox8 (SRY (sex determining region Y)-box 8)
- Stat6 (signal transducer and activator of transcription 6)
- Tbx21 (T-box 21)
- Tmem126a (transmembrane protein 126A)
- Tnfsf15 (tumor necrosis factor (ligand) superfamily, member 15)
- Vps13a (vacuolar protein sorting 13A)
- Xrcc5 (X-ray repair complementing 5)
- Zranb1 (zinc finger, RAN-binding domain containing 1)
